# ZNF768 (zinc finger protein 768)

Organism: Homo sapiens
Source: ChEA3 tissue library, upper GI
Content: genes co-expressed with the factor in samples of this tissue

Co-expressed genes (300):
RP11-343C2.11, MTSS2, LAMA5, POM121, TSSK5P, RAPGEF1, KBTBD4, FAM53A, RP11-274B21.4, ATP2A2, EIF3B, SPR, CCDC71, EIF4G1, TSSK6, EIF4G2, ZC3H7B, IRAK1, GANAB, TEKTIP1, RP11-262H14.5, ANKRD52, PLEC, VAX2, ATP1A1,
RUSF1, PXN, TRRAP, MMP14, RP11-603B24.2, PKDREJ, ILRUN, MROH6, GJA3, ITGA6, YWHAG, AEN, HOXD13, TVP23C-CDRT4, PPAN-P2RY11, HMX1, SSTR5, COL17A1, YBX1, IQCJ-SCHIP1, PDIA3, GLUD1, ULBP3, RP11-989E6.13, PLXNA1,
DLST, NUDT4B, NUDT4P2, AHCY, UBQLN4P1, UBQLN1, HIRA, KCNJ5-AS1, MFN2, TPD52L2, ANXA2P1, PRNP, ALG1L6P, FIBCD1, POTEF, EGFR, ELF4, AGRN, RP11-146E13.5, AL021546.6, HOXD11, EEF2, SEPTIN9, PRPS1P2, PKM,
TEX19, SEC16A, RP11-665C16.9, MSN, HNRNPA3P12, SRCAP, RAI1, PSME2P2, CEP170B, SCD, RANGAP1, NEK2P4, NUP210, WNT3A, KRT74, SLC7A5, XRCC6P2, APH1A, FASN, TP53TG5, IARS2, PAX7, SLC9A3P2, VAV2, LMNA,
RAVER1, ZNF572, EEF1A1P16, NECAB2, CNOT1, NSUN2, EMX1, CCAR2, CHMP4B, SLC7A8, RP11-61N20.3, AC090945.1, SSU72L2, FURIN, CDH3, MICALL1, ALDOA, LMNB1, SLC39A14, CS, SENP3-EIF4A1, TIGD3, BNC1, SNRPFP1, GARS1,
EIF3C, ZIC2, ITGB4, PCNPP1, EIF4H, KLK14, RPL7A, PRRC2B, YWHAZP4, SSU72L5, RP11-500M8.7, KRT8P14, EIF5A, LGALS3BP, ALX4, CCT5, GEMIN8P4, TLX1, CAV1, CDC25B, KRT9, ICMT, SENP3, SMG5, PADI3,
MYBBP1A, YBX1P2, CCDC187, MCM7, RP11-244F12.1, CCT6A, U2AF2, ANAPC2, IGFBP6, C1QL4, CAPN1, SRP9P1, POLR2A, GTF2IP4, PSKH1, YWHAZP2, SUMF2, RCC2, HDGF, ATP5MF-PTCD1, RPS2P5, RP11-598P20.3, LHX3, DUSP5P1, ADGRG1,
RP11-577H5.5, ISY1-RAB43, RPS6KA4, SF3B3, MYOF, SLC3A2, LAMP1, HOXC13, NUP188, GPC1, SAPCD2, FOXM1, NACC1, NOP2, RP5-961K14.1, MYH9, ITPRID2, CLSTN1, AP2B1, MARS1, UGT1A3, CYP26C1, CTD-2033A16.2, HNRNPA1P26, ATXN2L,
ERF, FERMT1, INHA, CTSZ, CCT3, ADAR, ANXA8, EIF4A1, RPN2, RP11-280O24.3, ACTBP2, EIF4A1P10, HOXC10, SLC25A5P5, HNRNPA1P8, FAM201B, XRCC6, CTD-2545G14.7, RP11-630I5.1, MTX1LP, AC011290.5, XRCC6P5, SCRN1, AZIN1, PPP1R26,
CORO1C, TAOK2, ARHGAP23, GOT2, ARF3, HNRNPA3P10, HMGA1P1, HOXD12, KRT8P13, RP11-565P22.6, NDOR1, UCN2, RPL4, ACTBP1, SH2D2A, RP11-815J4.7, AARS1, RP11-5P18.10, HSFX1, XPOT, ACTN1, PRPF8, MYBL2, KRT8P18, YWHAZ,
GAPDH, ABHD17AP4, SNX5P1, PFN1, NSMF, IARS1, LPCAT1, KRT8P48, AC005336.4, FKBP8, VOPP1, RPL7AP58, OXCT2, GAPDHP38, DPP7, IQGAP1, LRPPRC, VSTM5, SCDP1, HNRNPKP1, EFNA2, CENPB, WNT7B, GGT1, BCL9L,
NUTM2G, PLK1, CCT5P2, RP11-390G14.1, HSPD1P5, ENTPD6, SLC25A5P1, G6PD, TEX261, ESPNL, SETP14, GAPDHP58, PACSIN3, PRRC2A, USP5, RP11-216L13.21, B4GALT5, KCNH4, SACK1H, FASTKD5, NONO, TKT, ENO1, RP11-540B6.2, HNRNPLP2
